Organism: Mus musculus
Source: Gene Ontology annotations
Aspect: biological process
Evidence codes: IEA electronic annotation; IMP mutant phenotype; ISO sequence orthology; ISS sequence or structural similarity

Genes annotated directly (5):
- Adcyap1r1 (adenylate cyclase activating polypeptide 1 receptor 1): involved in, ISO
- Cacnb4 (calcium channel, voltage-dependent, beta 4 subunit): acts upstream of or within, IMP (occurs in thalamus) PMID:7595494
- Ptger2 (prostaglandin E receptor 2 (subtype EP2)): involved in, ISO; IEA
- Hrh3 (histamine receptor H3): involved in, ISO
- Epha2 (Eph receptor A2): involved in, ISS; IEA; ISO

Further genes annotated to more specific terms (26):
Adcy1, Adcy10, Adcy2, Adcy3, Adcy4, Adcy5, Adcy6, Adcy7, Adcy8, Adcy9, Adcyap1, Cartpt, Ntsr1, Pde10a, Pde2a, Pde4a, Pde4b, Pde4c, Pde4d, Pde7a, Pde7b, Pde8a, Pde8b, Ptger3, Ptger4,
Pth2

GO term: cAMP metabolic process
The chemical reactions and pathways involving the nucleotide cAMP (cyclic AMP, adenosine 3',5'-cyclophosphate).
Identifier: GO:0046058
Synonyms: 3',5' cAMP metabolic process; 3',5' cAMP metabolism; 3',5'-cAMP metabolic process; 3',5'-cAMP metabolism; adenosine 3',5'-cyclophosphate metabolic process; adenosine 3',5'-cyclophosphate metabolism
Parent terms: is a purine ribonucleotide metabolic process; is a cyclic purine nucleotide metabolic process
Child terms with annotated genes: cAMP biosynthetic process (18); cAMP catabolic process (10)
